Organism: Drosophila melanogaster
Source: Alliance of Genome Resources curated wild-type expression

Genes expressed here (1):
- Or45a (Odorant receptor 45a): (larval stage, in situ reporter) PMID:19502424

Structure: larval antennal lobe glomerulus 45a
Glomerulus 45a is centrally located in the larval antennal lobe (LAL). It lies medial to glomerulus 82a, and lateral to glomerulus 13a. It is innervated by an axon from the larval olfactory receptor neuron Or45a (Masuda-Nakagawa et al., 2009).
Identifier: FBbt:00100414
Parent terms: is a embryonic/larval antennal lobe glomerulus
